Organism: Xenopus tropicalis
Source: Alliance of Genome Resources disease annotations
Evidence codes: IEA electronic annotation

Associated genes (4):
- egf (epidermal growth factor): implicated via orthology, IEA based on EGF (Hsa)
- mgmt (O-6-methylguanine-DNA methyltransferase): implicated via orthology, IEA based on MGMT (Hsa)
- ptges3 (prostaglandin E synthase 3): marker via orthology, IEA based on PTGES3 (Hsa)
- rb1 (retinoblastoma 1): implicated via orthology, IEA based on RB1 (Hsa)

Disease: oligodendroglioma
A relatively slow-growing glioma that is derived from oligodendrocytes and tends to occur in the cerebral hemispheres, thalamus, or lateral ventricle. They may present at any age, but are most frequent in the third to fifth decades, with an earlier incidence peak in the first decade. Histologically, these tumors are encapsulated, relatively avascular, and tend to form cysts and microcalcifications. Neoplastic cells tend to have small round nuclei surrounded by unstained nuclei. The tumors may vary from well-differentiated to highly anaplastic forms. (From DeVita et al., Cancer: Principles and Practice of Oncology, 5th ed, p2052; Adams et al., Principles of Neurology, 6th ed, p655)
Identifier: DOID:3181
Synonyms: oligodendroblastoma; oligodendroblastomas; oligodendroglial neoplasm; oligodendroglial tumor; oligodendrogliomas; well differentiated oligodendroglioma
Parent terms: is a high grade glioma
